GO term: toll-like receptor TLR1:TLR2 signaling pathway
Species: Canis lupus familiaris
Database: Gene Ontology annotations
Description: The series of molecular signals initiated by a ligand binding of a heterodimeric TLR1:TLR2 complex, followed by transmission of the signal by the activated receptor, and ending with the regulation of a downstream cellular process, e.g. transcription.
Identifier: GO:0038123
Synonyms: TLR2:TLR1 signaling pathway; toll-like receptor TLR1:TLR2 signalling pathway
Parent terms: is a toll-like receptor signaling pathway
Aspect: biological process
Evidence codes: IEA electronic annotation

Genes annotated directly (2):
- TLR1 (toll like receptor 1): involved in, IEA
- TLR2 (toll like receptor 2): involved in, IEA
